Organism: Aspergillus nidulans FGSC A4
Source: Gene Ontology annotations
Aspect: biological process
Evidence codes: IBA biological aspect of ancestor

Genes annotated directly (1):
- ANIA_04508 (protein bxiA): involved in, IBA

GO term: calcium export from the mitochondrion
A process in which a calcium ion (Ca2+) is transported out of the mitochondrial matrix, and into the cytosol.
Identifier: GO:0099093
Synonyms: calcium ion transmembrane export from mitochondrion; mitochondrial calcium release
Parent terms: is a mitochondrial calcium ion transmembrane transport; is a release of sequestered calcium ion into cytosol
